Organism: Danio rerio
Source: ZFIN single-gene phenotypes, by affected structure or process
Aspect: biological process

Genes whose perturbation gives this phenotype (63):
- map2k4b (mitogen-activated protein kinase kinase 4b): (disrupted) WT + MO1-map2k4b ZDB-PUB-100625-9
- pcm1 (pericentriolar material 1): (process quality) WT + MO2-pcm1 + MO3-pcm1 ZDB-PUB-201121-3
- wnt5b (wingless-type MMTV integration site family, member 5b): (spatial distribution of a process) WT + MO1-wnt5b ZDB-PUB-200226-12; (disrupted) WT + MO1-wnt5b ZDB-PUB-121206-29; (process quality) wnt5b<ta98/ta98> ZDB-PUB-151016-16; 1 more
- bbs10 (Bardet-Biedl syndrome 10): (process quality) WT + MO1-bbs10 ZDB-PUB-140513-124; (process quality) WT + MO2-bbs10 ZDB-PUB-141203-71
- mcamb (melanoma cell adhesion molecule b): (process quality) TU + MO3-mcamb ZDB-PUB-140210-36
- ier2a (immediate early response 2a): (disrupted) AB + MO1-ier2a ZDB-PUB-090204-7
- bbs1 (Bardet-Biedl syndrome 1): (process quality) WT + MO2-bbs1 ZDB-PUB-131025-1; (disrupted) WT + MO4-bbs1 ZDB-PUB-140513-226; (process quality) WT + MO1-bbs1 ZDB-PUB-140513-124
- agap1 (ArfGAP with GTPase domain, ankyrin repeat and PH domain 1): (disrupted) TU + MO1-agap1 ZDB-PUB-191110-4
- scrib (scribble planar cell polarity protein): (disrupted) AB + MO1-scrib ZDB-PUB-080630-16
- ptk7b (protein tyrosine kinase 7b): (disrupted) AB + MO1-ptk7b ZDB-PUB-100929-24
- wnt4 (wingless-type MMTV integration site family, member 4): (disrupted) AB + MO1-wnt4 ZDB-PUB-050106-5; (disrupted) AB + MO2-wnt4 ZDB-PUB-050106-5
- akap12b (A-kinase anchoring protein 12b): (disrupted) WT + MO2-akap12b ZDB-PUB-080902-7
- fer (fer tyrosine kinase): (process quality) AB + MO3-fer ZDB-PUB-171124-4
- pak1 (p21 protein (Cdc42/Rac)-activated kinase 1): (process quality) WT + MO1-pak1 ZDB-PUB-140513-498
- ugdh (UDP-glucose 6-dehydrogenase): (process quality) ugdh<m310/m310> ZDB-PUB-140321-42
- usp4 (ubiquitin specific peptidase 4): (decreased process quality) AB + MO2-usp4 ZDB-PUB-170505-9; (decreased process quality) AB + MO3-usp4 ZDB-PUB-170505-9
- hipk2 (homeodomain interacting protein kinase 2): (process quality) WT + MO4-hipk2 + MO4-tp53 ZDB-PUB-140828-6; (process quality) WT + MO3-hipk2 + MO4-tp53 ZDB-PUB-140828-6
- bbs2 (Bardet-Biedl syndrome 2): (process quality) WT + MO3-bbs2 ZDB-PUB-140513-124
- ppp1caa (protein phosphatase 1, catalytic subunit, alpha isozyme a): (process quality) WT + MO1-ppp1caa + MO4-tp53 ZDB-PUB-140828-6
- sdcbp2 (syndecan binding protein (syntenin) 2): (disrupted) AB + MO1-sdcbp2 ZDB-PUB-120314-11
- mir206-1 (microRNA 206-1): (disrupted) TU + MO3-mir206-1 ZDB-PUB-120529-27
- bbs4 (Bardet-Biedl syndrome 4): (disrupted) WT + MO4-bbs4 ZDB-PUB-140513-226
- ptpn11a (protein tyrosine phosphatase non-receptor type 11a): (disrupted) WT + MO4-ptpn11a ZDB-PUB-100525-19; (disrupted) WT + MO3-ptpn11a ZDB-PUB-100525-19
- wnt11 (wingless-type MMTV integration site family, member 11): (disrupted) AB + MO2-wnt11 ZDB-PUB-050106-5; (disrupted) AB + MO1-wnt11 ZDB-PUB-050106-5
- mapk9 (mitogen-activated protein kinase 9): (disrupted) WT + MO1-mapk9 ZDB-PUB-100625-9
- wipi1 (WD repeat domain, phosphoinositide interacting 1): (process quality) TU + MO1-wipi1 ZDB-PUB-191219-7
- pigp (phosphatidylinositol glycan anchor biosynthesis, class P): (process quality) WT + MO1-pigp ZDB-PUB-150114-1; (process quality) WT + MO2-pigp ZDB-PUB-150114-1; (process quality) WT + MO3-pigp ZDB-PUB-150114-1
- bbs7 (Bardet-Biedl syndrome 7): (process quality) WT + MO1-bbs7 ZDB-PUB-140513-124
- marchf5 (membrane-associated ring finger (C3HC4) 5): (process quality) WT + MO1-marchf5 ZDB-PUB-200108-24
- prickle1a (prickle homolog 1a): (process quality) WT + MO1-prickle1a ZDB-PUB-130918-11
- foxh1 (forkhead box H1): (disrupted) ml1Tg + MO1-foxh1 (AB/TL) ZDB-PUB-070907-3
- sec14l8 (SEC14-like lipid binding 8): (process quality) sec14l8<tsu16/+>; s843Tg; sd2Tg ZDB-PUB-170504-14
- greb1 (growth regulating estrogen receptor binding 1): (disrupted) greb1<zf1050/zf1050> ZDB-PUB-170614-5
- wnt11f2 (wnt 11, family member 2): (process quality) WT + MO2-wnt11f2 ZDB-PUB-140615-4; (disrupted) WT + MO1-wnt11f2 ZDB-PUB-070711-34; (disrupted) wnt11f2<tx226/tx226> ZDB-PUB-121206-29; 2 more
- zbtb4 (zinc finger and BTB domain containing 4): (disrupted) WT + MO1-zbtb4 ZDB-PUB-101101-4; (disrupted) WT + MO2-zbtb4 ZDB-PUB-101101-4
- kdm6a (lysine demethylase 6A): (disrupted) WT + MO2-kdm6a ZDB-PUB-150819-11
- socs4 (suppressor of cytokine signaling 4): (disrupted) WT + MO2-socs4 ZDB-PUB-220226-8
- nup62l (nucleoporin 62 like): (process quality) AB + MO2-nup62l ZDB-PUB-150122-7
- glis2b (GLIS family zinc finger 2b): (process quality) WT + MO1-glis2b ZDB-PUB-131025-1
- dchs2 (dachsous cadherin-related 2): (process quality) dchs2<stl1/stl1> ZDB-PUB-150711-1
- lpp (LIM domain containing preferred translocation partner in lipoma): (disrupted) AB + MO2-lpp ZDB-PUB-080630-16; (disrupted) AB + MO1-lpp ZDB-PUB-080630-16
- nphp1 (nephronophthisis 1): (process quality) WT + MO2-nphp1 ZDB-PUB-140513-124; (process quality) WT + MO1-nphp1 ZDB-PUB-140513-124
- mir206-2 (microRNA 206-2): (disrupted) TU + MO1-mir206-2 ZDB-PUB-120529-27
- pitx2 (paired-like homeodomain 2): (process quality) pitx2<ups6/ups6> ZDB-PUB-180629-6
- bbs9 (Bardet-Biedl syndrome 9): (process quality) WT + MO3-bbs9 ZDB-PUB-140513-124
- ctsba (cathepsin Ba): (increased occurrence) ctsba<p24bdth/+> (TL) ZDB-PUB-160220-5
- pcdh19 (protocadherin 19): (disrupted) WT + MO2-pcdh19 ZDB-PUB-090727-4; (disrupted) WT + MO1-pcdh19 ZDB-PUB-090727-4; (disrupted) kca66Tg; kca6Tg + MO2-pcdh19 ZDB-PUB-090727-4
- amotl2a (angiomotin like 2a): (decreased rate) TU + MO1-amotl2a ZDB-PUB-070303-6
- ptk2ab (protein tyrosine kinase 2ab): (spatial distribution of a process) WT + MO6-ptk2ab ZDB-PUB-200226-12; (spatial distribution of a process) ptk2ab<twu0103/twu0103> ZDB-PUB-200226-12
- ints5 (integrator complex subunit 5): (disrupted) WT + MO1-ints5 + MO2-ints5 ZDB-PUB-090720-1
- rap1b (RAP1B, member of RAS oncogene family): (delayed) WT + MO2-rap1b ZDB-PUB-070310-7; (delayed) WT + MO1-rap1b ZDB-PUB-070310-7
- nphp4 (nephronophthisis 4): (process quality) WT + MO2-nphp4 ZDB-PUB-110518-11; (process quality) WT + MO1-nphp4 ZDB-PUB-110518-11
- ttc8 (tetratricopeptide repeat domain 8): (disrupted) TL + MO3-ttc8 ZDB-PUB-100726-9
- vangl2 (VANGL planar cell polarity protein 2): (disrupted) vangl2<m209/m209> ZDB-PUB-100726-9; (disrupted) AB + MO1-vangl2 ZDB-PUB-080630-16; (process quality) vangl2<m747/m747> (AB) ZDB-PUB-130909-12; 1 more
- antxr2a (ANTXR cell adhesion molecule 2a): (disrupted) WT + MO4-antxr2a ZDB-PUB-121206-29; (disrupted) WT + MO3-antxr2a ZDB-PUB-121206-29
- daam1a (dishevelled associated activator of morphogenesis 1a): (process quality) WT + MO3-daam1a ZDB-PUB-110803-42
- gpc4 (glypican 4): (process quality) gpc4<m119/m119> ZDB-PUB-130918-11; (process quality) gpc4<fr6/fr6>; y1Tg ZDB-PUB-151016-16; (process quality) WT + MO2-gpc4 ZDB-PUB-150114-1; 2 more
- pcare1 (photoreceptor cilium actin regulator 1): (decreased process quality) WT + CRISPR1-pcare1 ZDB-PUB-160401-9; (decreased process quality) WT + MO1-pcare1 ZDB-PUB-160401-9
- dchs1b (dachsous cadherin-related 1b): (process quality) dchs1b<fh275/fh275> ZDB-PUB-150711-1
- ofd1 (OFD1 centriole and centriolar satellite protein): (disrupted) WT + MO1-ofd1 ZDB-PUB-081031-7; (disrupted) WT + MO1-ofd1 ZDB-PUB-140513-226
- lzts2a (leucine zipper, putative tumor suppressor 2a): (disrupted) WT + MO1-lzts2a ZDB-PUB-111117-24
- rp1l1a (rp1 like 1a): (decreased process quality) WT + CRISPR1-rp1l1a ZDB-PUB-160401-9; (decreased process quality) WT + MO1-rp1l1a ZDB-PUB-160401-9
- kmt2d (lysine methyltransferase 2D): (disrupted) WT + MO6-kmt2d ZDB-PUB-150819-11; (disrupted) WT + MO5-kmt2d ZDB-PUB-150819-11

Further genes annotated to more specific terms (114):
appb, kank3, cdc73, vegfaa, mapk3, porcn, dnaaf11, def6a, hwa, eaf1, zeb1b, igf2b, prnpb, ptenb, ptk7a, apoa2, usp38, diaph2, marcksb, numb, slit2, cdh2, katnal2, metap2b, tdp2b,
fzd2, pfn1, rgs3a, cdx4, rhoab, cemip2, gmnn, ndr2, acvr1l, swap70b, tab2, ankrd6b, sinup, slc35b2, gata5, afp4, lurap1, bmp2b, lats2, ptger4a, vol, robo1, mib1, dact2, cfl1,
arl13b, psmb1, nphp3, ryk, rack1, zeb2a, uxs1, cthrc1a, mmp14a, cldne, grk5, ptges, has2, tbxta, lrp5, ctr9, rpl22l1, desi2, gnptab, ap2a1, dvl3a, ext2, disc1, alcamb, smad4a,
csk, tmem67, paf1, ppp1r12a, eaf2, ror2, gdf3, dsc2l, mapk1, tnika, yap1, dvl2, dsg2.1, prickle1b, ccn2a, mmp14b, setdb2, dhx16, lats1, cxcr4a, tbx16, tax1bp3, rtf1, smad2, igf2a,
mkks, zeb2b, cdt1, pdgfra, iqgap3, yob, ift38, sox32, mks1, ptpra, snai1b, tdgf1, s1pr2, dcn

Phenotype: convergent extension
The morphogenetic process in which an epithelium narrows along one axis and lengthens in a perpendicular axis.
Identifier: GO:0060026
Parent terms: is a morphogenesis of an epithelium
Child terms with annotated genes: convergent extension involved in gastrulation (86); convergent extension involved in axis elongation (45); convergent extension involved in organogenesis (38)
